Organism: Caenorhabditis elegans
Source: Gene Ontology annotations
Aspect: molecular function
Evidence codes: IBA biological aspect of ancestor; IEA electronic annotation; ISS sequence or structural similarity; NAS non-traceable author statement

Genes annotated directly (3):
- egc-2 (CCHC-type domain-containing protein): enables, IBA
- egl-45: enables, ISS PMID:2721931
- K08D12.3 (CCHC-type domain-containing protein): enables, IBA

Genes annotated directly: enables, IEA (4):
cpb-2 cpb-3 rack-1 cpb-1

Complexes and other annotated entities (1):
- gls-1-gld-3 complex: enables, NAS PMID:19461891

Further genes annotated to more specific terms (25):
- C35D6.4 (C3H1-type domain-containing protein)
- ccch-1 (C3H1-type domain-containing protein)
- ccch-2 (C3H1-type domain-containing protein)
- ccch-5 (C3H1-type domain-containing protein)
- daz-1 (DAZ protein 1)
- dct-13 (C3H1-type domain-containing protein)
- F38C2.7 (C3H1-type domain-containing protein)
- F44A2.5 (MIF4G domain-containing protein)
- fog-2 (F-box domain-containing protein)
- gla-3 (C3H1-type domain-containing protein)
- gyf-1 (GYF domain-containing protein gyf-1)
- lin-41 (Protein lin-41)
- mex-1 (C3H1-type domain-containing protein)
- mex-5 (Zinc finger protein mex-5)
- mex-6 (Zinc finger protein mex-6)
- moe-3 (CCCH-type zinc finger protein moe-3)
- ncl-1 (B box-type domain-containing protein;B-box type zinc finger protein ncl-1;RING-type E3 ubiquitin transferase)
- oma-1 (CCCH-type zinc finger protein oma-1)
- oma-2 (CCCH-type zinc finger protein oma-2)
- pie-1 (Pharynx and intestine in excess protein 1)
- pos-1 (RNA-binding protein pos-1)
- Y116A8C.19 (C3H1-type domain-containing protein)
- Y116A8C.20 (C3H1-type domain-containing protein)
- Y60A9.3 (C3H1-type domain-containing protein)
- ZC190.4 (SAM domain-containing protein)

GO term: translation regulator activity
Any molecular function involved in the regulation of initiation, activation, perpetuation, repression or termination of polypeptide synthesis at the ribosome.
Identifier: GO:0045182
Parent terms: is a molecular_function
Child terms with annotated genes: translation activator activity (2); translation repressor activity (26)
